# positive regulation of NIK/NF-kappaB signaling

Organism: Homo sapiens
Source: miEAA, miRPathDB GO Biological process mature

microRNAs (11):
hsa-miR-877-5p, hsa-miR-34a-5p, hsa-miR-574-3p, hsa-miR-21-5p, hsa-miR-135a-5p, hsa-miR-875-5p, hsa-miR-200a-3p, hsa-miR-146a-5p, hsa-miR-146b-5p, hsa-miR-182-5p, hsa-miR-892b
